Phenotype: abnormal lung endothelial cell physiology
Species: Mus musculus
Database: Mouse Genome Informatics, Mammalian Phenotype annotations of single-gene genotypes
Description: any functional anomaly of the squamous cells forming the lining of the pulmonary vasculature
Identifier: MP:0011131
Synonyms: abnormal lung microvascular endothelial cell physiology; abnormal pulmonary endothelial cell physiology
Parent terms: is a abnormal respiratory epithelium physiology
Child terms with annotated genes: abnormal lung endothelial cell migration (5); abnormal lung endothelial cell proliferation (6); increased lung endothelial cell apoptosis (4)

Genes whose perturbation gives this phenotype (4):
- Cttn (cortactin): Cttn<tm1.2Dvst>/Cttn<tm1.2Dvst> PMID:21788407
- Cyp2c23 (cytochrome P450, family 2, subfamily c, polypeptide 23): Cyp2c23<Gt(OST85045)Lex>/Cyp2c23<Gt(OST85045)Lex> PMID:20178979
- Magi1 (membrane associated guanylate kinase, WW and PDZ domain containing 1): Magi1<Gt(OST33326)Lex>/Magi1<+> PMID:30944250; Magi1<Gt(OST33326)Lex>/Magi1<Gt(OST33326)Lex> PMID:30944250
- S100a1 (S100 calcium binding protein A1): S100a1<tm1Jhh>/S100a1<tm1Jhh> PMID:25395393

Further genes annotated to more specific terms (10):
Pald1 Robo4 Foxf1 Cav1 Id1 Psen2 Pecam1 Dcbld2 Aggf1 S1pr2
